# tRNA-uridine aminocarboxypropyltransferase activity

Organism: Drosophila melanogaster
Source: Gene Ontology annotations
Aspect: molecular function
Evidence codes: IBA biological aspect of ancestor; IEA electronic annotation; IMP mutant phenotype

Catalysis of the reaction: a uridine in tRNA + S-adenosyl-L-methionine = a 3-[(3S)-3-amino-3-carboxypropyl]uridine in tRNA + S-methyl-5'-thioadenosine + H+.

Genes annotated directly (2):
- Dtwd2 (DTW domain containing 2): enables, IMP PMID:33253256; IEA
- CG2006 (uncharacterized protein): enables, IEA; IBA

Identifier: GO:0016432
Parent terms: is a transferase activity, transferring alkyl or aryl (other than methyl) groups; is a catalytic activity, acting on a tRNA
